Organism: Homo sapiens
Source: miRecords validated targets

Validated targets (6):
- BCL2 (BCL2 apoptosis regulator): PMID 18803879
- HMGA2 (high mobility group AT-hook 2): PMID 18803879
- NOTCH1 (notch receptor 1): PMID 18803879
- NOTCH2 (notch receptor 2): PMID 18803879
- NOTCH3 (notch receptor 3): PMID 18803879
- NOTCH4 (notch receptor 4): PMID 18803879

microRNA: hsa-miR-34c
